immune response
Homo sapiens, Harmonizome dataset GO Biological Process Annotations 2015

Any immune system process that functions in the calibrated response of an organism to a potential internal or invasive threat. (Gene Ontology, GO_0006955)

Link: http://amigo.geneontology.org/amigo/term/GO:0006955
Set type: biological process

Genes (1025):
ABI1, ABL1, ABL2, ACKR2, ACKR4, ACTB, ACTG1, ACTR2, ACTR3, ADAM15, ADAM17, ADAMDEC1, ADAR, ADARB1, ADCY1, ADCY2, ADCY3, ADCY4, ADCY5, ADCY6, ADCY7, ADCY8, ADCY9, ADGRE5, AGER,
AGO1, AGO2, AGO3, AGO4, AHCY, AIM2, AIRE, AK7, AKIRIN2, AKT1, AKT1S1, ANKRD17, APCS, APLN, APOBEC3B, APOBEC3C, APOBEC3F, APOBEC3G, APOBEC3H, APOL1, APP, AQP9, ARHGDIB, ARHGEF2, ARPC1A,
ARPC2, ARPC3, ARPC5, ART1, ATF1, ATF2, ATG12, ATG5, ATG9A, ATP6V0A2, AXL, AZGP1, AZU1, B2M, BAD, BAIAP2, BCL10, BCL2, BCL2L1, BCL3, BCL6, BIRC2, BIRC3, BLK, BLNK,
BMP6, BMPR1A, BMX, BPI, BPIFA1, BPIFB1, BPIFB3, BRK1, BST1, BST2, BTC, BTK, BTN3A2, BTN3A3, C1QA, C1QB, C1QBP, C1QC, C1R, C1RL, C1S, C2, C3, C4BPA, C4BPB,
C5, C5AR1, C6, C7, C8A, C8B, C8G, C9, CACTIN, CADM1, CAMK4, CAMP, CAPZA1, CAPZA2, CARD11, CARD9, CASP1, CASP10, CASP8, CASP9, CBLB, CCL1, CCL11, CCL13, CCL14,
CCL15, CCL16, CCL17, CCL18, CCL19, CCL2, CCL20, CCL21, CCL22, CCL23, CCL24, CCL25, CCL26, CCL27, CCL28, CCL7, CCL8, CCR1, CCR10, CCR2, CCR4, CCR5, CCR6, CCR7, CCR8,
CCR9, CD14, CD164, CD180, CD19, CD1A, CD1B, CD1D, CD1E, CD209, CD247, CD27, CD274, CD276, CD28, CD300E, CD300LB, CD36, CD3G, CD4, CD46, CD55, CD59, CD7, CD70,
CD74, CD79B, CD80, CD83, CD86, CD8A, CD8B, CD96, CDC42, CDK1, CDKN1A, CDKN1B, CEACAM8, CEBPB, CEBPG, CERT1, CFB, CFD, CFH, CFHR1, CFHR5, CFI, CFL1, CFP, CGAS,
CHGA, CHI3L1, CHI3L2, CHIA, CHID1, CHIT1, CHST4, CHUK, CIITA, CLEC10A, CLEC2A, CLEC4A, CLEC4C, CLEC4D, CLEC4E, CLEC4M, CLEC5A, CLEC6A, CLEC7A, CLNK, CLU, CMKLR1, CNIH1, CNPY3, CNR2,
COLEC12, CORO1A, CR1, CR2, CRCP, CREB1, CREBBP, CRHR1, CRIP1, CRISP3, CRK, CRP, CRTAM, CSF1, CSF1R, CSF2, CSF3, CSK, CST7, CTLA4, CTNNB1, CTSB, CTSC, CTSG, CTSH,
CTSK, CTSL, CTSS, CTSW, CX3CL1, CXCL1, CXCL10, CXCL11, CXCL12, CXCL13, CXCL14, CXCL2, CXCL3, CXCL5, CXCL6, CXCL8, CXCL9, CXCR2, CXCR5, CYBA, CYBB, CYFIP2, CYLD, CYP11B1, CYSLTR2,
DAB2IP, DDOST, DDX3X, DDX41, DDX60, DEFA3, DEFA4, DEFA5, DEFA6, DEFB1, DEFB108B, DEFB115, DEFB116, DEFB118, DEFB119, DEFB121, DEFB123, DEFB124, DEFB125, DEFB126, DEFB127, DEFB128, DEFB129, DEFB131A, DEFB132,
DEFB134, DEFB135, DHX36, DHX58, DHX9, DLG1, DMBT1, DOCK1, DPP8, DTX4, DUSP3, DUSP4, DUSP6, DUSP7, EBI3, ECSIT, EDA, EGF, EGFR, EIF2AK2, ELANE, ELK1, ELMO1, ELMO2, ELP1,
EMP2, ENDOU, ENPP1, ENPP2, ENPP3, EP300, ERBB2, ERBB3, ERBB4, EREG, ETS1, EXO1, EXOSC9, F12, F2RL1, FADD, FAS, FASLG, FBXO9, FCAR, FCER1A, FCER1G, FCGR1A, FCGR1BP, FCGR2A,
FCGR2B, FCGR2C, FCGR3A, FCGR3B, FCGRT, FCN1, FCN2, FCN3, FER, FES, FFAR2, FFAR3, FGA, FGB, FGF1, FGF10, FGF16, FGF17, FGF18, FGF19, FGF2, FGF20, FGF22, FGF23, FGF3,
FGF4, FGF5, FGF6, FGF7, FGF8, FGF9, FGFR1, FGFR2, FGFR3, FGFR4, FGR, FOS, FOXJ1, FOXO1, FOXO3, FOXO4, FOXP3, FRK, FRS2, FTH1, FYB1, FYN, GAB1, GAB2, GATA3,
GBP2, GBP6, GEM, GNL1, GPER1, GPI, GPR183, GPR65, GRAP2, GRB2, GRK2, GSK3A, GSK3B, GTPBP1, GZMA, GZMB, GZMH, GZMM, H2BC11, H2BC12, H2BC21, HAMP, HBEGF, HCK, HERC5,
HFE, HLA-DMB, HLA-DOA, HLA-DOB, HLA-DPA1, HLA-DQA2, HLA-DQB1, HLA-DQB2, HLA-DRA, HLA-E, HMGB1, HRAS, HRH2, HSP90AA1, HSP90AB1, HSP90B1, HSPD1, ICAM1, ICOS, IFI16, IFI44L, IFI6, IFIH1, IFIT5, IFITM2,
IFITM3, IFNA10, IFNA14, IFNA16, IFNA17, IFNA2, IFNA21, IFNA4, IFNA5, IFNA6, IFNA7, IFNA8, IFNB1, IFNE, IFNG, IFNK, IFNL2, IFNLR1, IFNW1, IGF1R, IGLL1, IGSF6, IK, IKBKB, IKBKE,
IKBKG, IL10, IL10RB, IL12A, IL12B, IL13, IL15, IL16, IL17A, IL17B, IL18, IL18BP, IL18R1, IL18RAP, IL19, IL1A, IL1B, IL1R1, IL1R2, IL1RAP, IL1RN, IL2, IL20, IL20RB, IL21,
IL23A, IL24, IL25, IL26, IL27, IL27RA, IL2RA, IL2RG, IL3, IL32, IL33, IL33R, IL34, IL36A, IL36B, IL36G, IL36R, IL36RN, IL37, IL4, IL4R, IL5, IL5RA, IL6, IL6R,
IL7, IL7R, IL9, ILF2, IPO7, IRAK1, IRAK1BP1, IRAK2, IRAK4, IRF3, IRF7, IRF8, IRGM, IRS1, IRS2, ISG15, ITCH, ITGAD, ITGAM, ITGB2, ITK, ITPR1, ITPR2, ITPR3, JAG1,
JAK1, JAK2, JAK3, JAM3, JCHAIN, JUN, KAAG1, KIR2DL1, KIR2DL3, KIR2DS1, KIR2DS4, KIR3DL1, KIR3DS1, KIT, KITLG, KL, KLB, KLHL6, KLRC2, KLRD1, KLRG1, KRAS, KRT1, KRT16, LAT,
LAT2, LAX1, LBP, LCK, LCN2, LCP2, LGALS3, LGMN, LGR4, LIF, LILRA5, LIMK1, LOC102724334, LRRFIP1, LST1, LTA, LTB, LTB4R, LTF, LY86, LY96, LYN, LYST, MADCAM1, MALT1,
MAP2K1, MAP2K2, MAP2K3, MAP2K4, MAP2K6, MAP2K7, MAP3K1, MAP3K14, MAP3K5, MAP3K7, MAP4K2, MAPK1, MAPK10, MAPK11, MAPK14, MAPK3, MAPK7, MAPK8, MAPK9, MAPKAP1, MAPKAPK2, MAPKAPK3, MARCHF1, MARCO, MASP1,
MASP2, MATK, MAVS, MBL2, MBP, MDM2, MEF2A, MEF2C, MEFV, MICA, MICB, MID2, MIF, MLST8, MNX1, MOV10, MR1, MRE11, MS4A1, MS4A2, MSH2, MSRB1, MST1R, MTOR, MX1,
MYD88, MYH2, MYL11, MYO10, MYO1C, MYO1G, NAIP, NCF1, NCF2, NCF4, NCK1, NCKAP1, NCKIPSD, NCR2, NCR3, NECTIN1, NEDD4, NFATC1, NFATC2, NFATC3, NFIL3, NFKB1, NFKB2, NFKBIA, NFKBIB,
NLRC4, NLRC5, NLRP1, NLRP10, NLRP3, NLRP4, NLRX1, NOD1, NOD2, NOS2, NOTCH1, NOTCH2, NPFF, NR4A1, NRAS, NRG1, NRG2, NRG4, NRROS, OPRD1, OPRK1, OPRM1, OSM, OTUD5, OTUD7B,
OTULIN, P2RX7, PADI4, PAK1, PAK2, PANX1, PAX5, PCBP2, PDCD1, PDCD1LG2, PDE1A, PDE1B, PDE1C, PDGFA, PDGFB, PDGFRA, PDGFRB, PDPK1, PELI1, PELI2, PF4, PF4V1, PGLYRP1, PGLYRP2, PGLYRP3,
PGLYRP4, PHLPP1, PHLPP2, PIK3C3, PIK3CA, PIK3CB, PIK3CD, PIK3CG, PIK3R1, PIK3R2, PIK3R4, PIN1, PKHD1L1, PLA2G1B, PLA2G6, PLCG1, PLCG2, PLD2, PLPP4, PML, PNMA1, PNP, POLR1C, POLR1D, POLR2E,
POLR2F, POLR2H, POLR2K, POLR2L, POLR3A, POLR3B, POLR3C, POLR3D, POLR3F, POLR3G, POLR3GL, POLR3H, POLR3K, POU2AF1, POU2F2, PPARG, PPBP, PPP1R14B, PPP2R5D, PPP3CA, PPP3CB, PPP3R1, PRDX1, PRELID1, PRF1,
PRG2, PRG3, PRG4, PRKACA, PRKACB, PRKACG, PRKAR1A, PRKAR1B, PRKAR2A, PRKAR2B, PRKCA, PRKCD, PRKCE, PRKCG, PRKCQ, PRKCSH, PRKD1, PRKDC, PRKRA, PROCR, PROS1, PRSS2, PRSS3, PSMB10, PSTPIP1,
PTAFR, PTEN, PTGDR2, PTGER4, PTK2, PTK2B, PTK6, PTPN11, PTPN6, PTX3, PXDN, PYCARD, PYDC1, RAC1, RAET1E, RAET1G, RAET1L, RAF1, RAG1, RASGRP1, RBPJ, REL, RELA, RELB, RFX1,
RGCC, RGS1, RICTOR, RIGI, RIPK1, RIPK2, RIPK3, RNASE3, RNASE7, RNF125, RNF135, RNF19B, RPL39, RPS27A, RPS6KA1, RPS6KA2, RPS6KA3, RPS6KA5, RPS6KB2, S100A12, S100A7, S100A8, S100A9, S100B, S1PR4,
SAA1, SAMHD1, SARM1, SBSPON, SDHAF4, SECTM1, SEMA3C, SEMA4D, SEMA7A, SERPINB9, SERPING1, SFTPD, SH2D1A, SHC1, SIGLEC14, SIGLEC15, SIKE1, SIRPB1, SIRT2, SLA2, SLAMF7, SLC11A1, SMAD3, SMAD6, SOS1,
SP2, SPON2, SRC, SRMS, SRPK1, SRPK2, SSC5D, ST6GAL1, STAT6, STING1, STYK1, SUGT1, SUSD2, SUSD4, SYK, TAB1, TAB2, TAB3, TANK, TAPBP, TAX1BP1, TBK1, TBKBP1, TCF12, TCF7,
TEC, TENM1, TFE3, TFEB, TGFB1, TGFBR3, THBS1, THEM4, TICAM1, TINAG, TINAGL1, TIPE2, TIRAP, TKFC, TLR1, TLR10, TLR2, TLR3, TLR4, TLR5, TLR6, TLR7, TLR8, TLR9, TNF,
TNFAIP1, TNFAIP3, TNFRSF11A, TNFRSF14, TNFRSF1B, TNFRSF21, TNFRSF4, TNFSF10, TNFSF11, TNFSF13B, TNFSF14, TNFSF15, TNFSF4, TNFSF8, TNFSF9, TNK1, TNK2, TNRC6A, TNRC6B, TNRC6C, TOLLIP, TRAF2, TRAF3, TRAF3IP2, TRAF6,
TRAT1, TREM1, TREM2, TREML1, TREX1, TRIB3, TRIL, TRIM10, TRIM11, TRIM13, TRIM14, TRIM15, TRIM21, TRIM22, TRIM25, TRIM26, TRIM27, TRIM28, TRIM31, TRIM32, TRIM35, TRIM4, TRIM5, TRIM56, TRIM62,
TRIM8, TSC2, TUBB, TUBB4B, TXK, TXN, TXNIP, TYK2, TYROBP, UBA52, UBA7, UBB, UBC, UBE2D1, UBE2D2, UBE2D3, UBE2L6, UBE2N, ULBP1, ULBP2, ULBP3, UNC13D, UNC93B1, VAV1, VAV2,
VAV3, VIPR1, VNN1, VSIG4, VTN, WAS, WASF2, WASL, WIPF1, WIPF2, WIPF3, XBP1, XCL1, XCL2, XRCC5, XRCC6, YES1, YTHDF2, YWHAB, ZAP70, ZBP1, ZBTB1, ZC3HAV1, ZEB1, ZP3
